Organism: Mus musculus
Source: Enrichr library MGI Mammalian Phenotype Level 4 2024
Set type: genes associated with a phenotype
Resource: http://www.informatics.jax.org/

Genes (50):
Ager Arid5a C3 C3ar1 C5ar1 Cd14 Cd19 Clic4 Ctsc Cxcl5 Enpp2 F3 Foxn1 Hspb8 Ifi204 Ifi35 Ifit2 Il18 Il1r1 Irak2 Irak4 Irf5 Mavs Msmp Myd88
Nmi Nfkbib Nmu Peli1 Pglyrp2 Prkab1 Retnlb Serpine1 Sgms1 Spp1 Siglec1 Slc15a4 Sting1 Ticam1 Tlr4 Tnf Tnfrsf1a Tollip Tradd Txndc2 Unc93b1 Usp20 Zcchc3 Zdhhc1 Zdhhc11

Gene set: Decreased Circulating Interleukin-6 Level MP:0008597
